Organism: Homo sapiens
Source: miEAA, NPInter mature

microRNAs (7):
- hsa-miR-149-3p
- hsa-miR-30b-3p
- hsa-miR-340-5p
- hsa-miR-369-3p
- hsa-miR-374a-3p
- hsa-miR-374b-3p
- hsa-miR-410-3p

microRNA set: CTD-2540B15.11
